T24
Homo sapiens, Enrichr library DepMap WG CRISPR Screens Broad CellLines 2019

Set type: genes whose CRISPR knockout reduces the fitness of a cancer cell line
Resource: https://depmap.org/

Genes (344):
ABT1 ACACA ACSL3 ACTR3 AGPAT2 AKR7A3 ALG5 ALG6 ALG8 ALKBH1 AMD1 ANKRD11 ANKRD31 ANKRD52 ARHGEF7 ARMC6 ARMH3 ARPC2 ASF1B ATG9A ATIC ATMIN ATP5MG ATP5PB ATXN7L3
B3GNT3 BAZ1B BICD2 BRD2 BRPF1 BTF3 C19orf25 C2orf68 C3orf38 CAMLG CAMSAP2 CCDC107 CCDC144A CCDC78 CCNT1 CCP110 CD2BP2 CDC25B CDH2 CDK4 CDRT15P3 CEACAM6 CENPP CEP97 CERCAM
CERS2 CHD1 CLCC1 CMIP COP1 COX10 CREBBP CSDE1 CTBP2 CTC1 CTDNEP1 CYB561D2 CYB5B CYBRD1 DCPS DDA1 DDX19B DDX28 DDX39B DET1 DGKE DNAAF5 DNAJB6 DOCK7 DOLPP1
DPH1 DPH2 DPH5 DPPA2 DPPA5 DROSHA EEF1E1 EFR3A EGLN1 EGLN2 EIF5AL1 ELAVL1 ELF2 ELMO2 ELOF1 ELOVL1 EMC2 EMC6 ENPP7 EP300 EPHX3 F2R FAM120A2P FBN3 FBP1
FDX1 FECH FEM1A FIMP1 FIS1 FITM1 FLII FOSL1 FOXL2 FOXN4 FSAF1 GATC GBP4 GEMIN2 GGT1 GNAT1 GNG3 GPAT2 GPHRA GPI GPR137C GTF2H2 H1-4 H2BC21 HAAO
HCRTR1 HNF1B HNRNPA0 HNRNPA1L2 HNRNPCL1 HOXA5 HOXD11 HRAS HS6ST1 IFNA13 ILK INO80B IPO5 IPPK ISYNA1 ITGAV ITGB5 JHY KDM4A KDSR KHSRP KIF20B KIF2C KLF7 KMT2A
KMT2B KRAS KRT17 KRT7 KRTAP10-9 KRTAP9-2 LAMTOR1 LARP1 LEMD2 LIMS1 LIN54 LLPH LSM10 LST1 LUC7L2 MAFK MARK2 MAST3 MBD3L2 MED23 MED24 MED31 MEN1 MEX3A MGAT1
MOK MRPL23 MRPL24 MRPL30 MRPL44 MRPL46 MRPL47 MRPS2 MRPS30 MTERF4 MTRF1L MYO15A NBPF15 NCOA4 NCOA5 NDUFB7 NDUFS8 NEK6 NFATC2IP NGDN NISCH NPIPA5 NPIPB5 NPY4R NSD1
NSUN4 NTM NUP37 ODR4 OGDH OGFOD1 OPA1 OR10C1 OR3A3 OR6C6 OTX1 PAGR1 PARL PARN PCED1B PCNT PCSK7 PCSK9 PDCL PEF1 PEX1 PF4 PFDN4 PGBDF PGPEP1
PI4KB PIH1D1 PIP5K1A PITRM1 PKN2 POC1A POLG POLR1G POTEI PPME1 PRAMEF5 PRKAR1A PRUNE1 PSME2 PTPN1 PXN PYURF RAB18 RAB39A RAD1 RAF1 RASSF4 RDH10 RELA RFFL
RHOA RIC8A RMND5A RNASEH2A RNF25 RNF41 RPIA RPP25L RRAGA RRAGC RSU1 RXRA SAA1 SAP130 SCAF11 SCNM1 SDHAF1 SELENOK SELENOW SEMA4B SEPHS1 SETD5 SGPP1 SHE SLBP
SLC25A48 SLC3A2 SLMAP SLX9 SMUG1 SNRPB2 SP1 SP2 SPNS1 SPRING1 SPTSSA SREBF1 SREBF2 SSB ST13 STAMBP STK11 STK40 STN1 STT3B SUPT20H TADA1 TADA2B TAF12 TAF4
TAF5L TAF6L TAMALIN TBC1D3F TBP TEAD1 TENT4B TESK1 TFPT THUMPD1 TIPRL TLK2 TMA7 TMEM240 TMEM41B TNPO1 TPM4 TREML2 TRIM49C TRIP13 TRIT1 TRMT10C TSC22D2 TSLIG1 TUSC2
TWF1 UBE2G2 UBIAD1 UGT1A6 UPF3A VCL VPS54 VPS72 WARS2 WDR83OS WDR88 WWTR1 XRCC1 XTBD1 YJEFN3 ZBTB7A ZNF33B ZNF469 ZNF622
